Organism: Mus musculus
Source: singleCellBase
Tissue: Placentas

Markers, PMID 30402542 (2):
- Prl (prolactin)
- Igfbp1 (insulin-like growth factor binding protein 1)

Cell type: Stromal cells, Placentas
Subtypes: Decidualized stromal cells
Papers: A single-cell survey of the Human first-trimester placenta and decidua
